Organism: Homo sapiens
Source: Harmonizome dataset GO Biological Process Annotations 2015
Set type: biological process

Genes (27):
P2RX5, P2RY8, P2RY4, P2RY12, P2RX7, GPR87, ADORA2A, P2RY11, P2RY10, P2RX1, P2RX4, P2RY2, P2RX6, P2RY13, P2RY14, P2RY6, ADORA3, ADCY5, ADORA2B, PTAFR, GPR34, ADORA1, GNAI2, GPR171, P2RX2,
P2RY1, P2RX3

Gene list: purinergic receptor signaling pathway
The series of molecular signals generated as a consequence of a receptor binding to an extracellular purine or purine derivative to initiate a change in cell activity. (Gene Ontology, GO_0035587)
Link: http://amigo.geneontology.org/amigo/term/GO:0035587
